# SHORT syndrome

Organism: Homo sapiens
Source: Orphanet rare diseases and associated genes

A rare disorder characterized by multiple congenital anomalies. The name is a mneumonic for the common features observed in SHORT syndrome that include; short stature, hyperextensibility of joints, ocular depression, Rieger anomaly and teething delay. Other common manifestations of SHORT syndrome are mild intrauterine growth restriction, partial lipodystrophy, delayed bone age, hernias and a recognizable facial gestalt.

Associated genes (1):
- PIK3R1 (phosphoinositide-3-kinase regulatory subunit 1): disease-causing germline mutation(s), PMID:23810378 PMID:23810379 PMID:23810382

Identifier: ORPHA:3163
Parent terms: is a Anterior segment developmental anomaly with extraocular manifestations; is a Malformation syndrome with short stature; is a Progeroid syndrome; is a Multiple congenital anomalies/dysmorphic syndrome-intellectual disability; is a Genetic lipodystrophy; is a Genetic multiple congenital anomalies/dysmorphic syndrome-intellectual disability; is a Syndromic hyperopia; is a Rare genetic disorder of the pupil; is a Rare disease with glaucoma as a major feature; is a Rare insulin-resistance syndrome; is a Genetic malformation syndrome with short stature; is a Genetic progeroid syndrome; is a Rare disorder of the pupil
